Organism: Homo sapiens
Source: DSigDB
Evidence: text mining of abstracts

Genes named with it (14):
- POMC (proopiomelanocortin): PMID 21205578, 22847457, 21187108, 20220440, 23240526, 22914371
- TNFRSF14 (TNF receptor superfamily member 14): PMID 22670152, 22972535, 20117917, 23551463, 21269844, 20692123
- INS (insulin): PMID 22498001, 20598547, 23957854, 23565717, 24732924, 21336872
- DDR2 (discoidin domain receptor tyrosine kinase 2): PMID 24726048, 20816027, 22946772, 21291943, 20044651, 23024562
- MTR (5-methyltetrahydrofolate-homocysteine methyltransferase): PMID 21079458, 23288696, 24142589, 21142898, 23253428
- SLC25A20 (solute carrier family 25 member 20): PMID 22101956, 21450530, 22396885, 23772876, 24057996, 21596032
- MINDY3 (MINDY lysine 48 deubiquitinase 3): PMID 20505865, 21171065, 25101297, 22109883, 21586883, 21278619
- ACE (angiotensin I converting enzyme): PMID 24145096, 22426660, 23592242, 20714908, 23924538, 22107891
- CALCA (calcitonin related polypeptide alpha): PMID 20416945, 20416945, 23112192, 21770930, 24291936
- LEP (leptin): PMID 20598547, 23565717, 24936804, 22165681, 23127262, 25079570
- CYREN (cell cycle regulator of NHEJ): PMID 22427296, 20832824, 21984465, 22481042, 21322824, 22027603
- PNPLA3 (patatin like domain 3, 1-acylglycerol-3-phosphate O-acyltransferase): PMID 22165681, 23127262, 23503976, 22649556, 20200812, 23937963
- RHO (rhodopsin): PMID 23015022, 21414526, 21174597, 21941501, 24215266, 20443647
- CDT1 (chromatin licensing and DNA replication factor 1): PMID 23263794, 21277169, 21277169, 23201444, 23588114, 23134493

Compound: topiramate
